Organism: Canis lupus familiaris
Source: Gene Ontology annotations
Aspect: biological process
Evidence codes: IEA electronic annotation

Genes annotated directly (1):
- MCM9 (minichromosome maintenance 9 homologous recombination repair factor): involved in, IEA

GO term: mismatch repair involved in maintenance of fidelity involved in DNA-dependent DNA replication
A mismatch repair process that corrects errors introduced that ensures the accuracy of DNA replication.
Identifier: GO:0070716
Parent terms: is a mismatch repair; part of DNA-templated DNA replication maintenance of fidelity
